# extrinsic component of neuronal dense core vesicle membrane

Organism: Mus musculus
Source: Gene Ontology annotations
Aspect: cellular component
Evidence codes: IDA direct assay; IMP mutant phenotype; ISO sequence orthology

The component of the neuronal dense core vesicle membrane consisting of gene products and protein complexes that are loosely bound to one of its surfaces, but not integrated into the hydrophobic region.

Genes annotated directly (2):
- Cadps (Ca2+-dependent secretion activator): is active in, ISO
- Stxbp5 (syntaxin binding protein 5 (tomosyn)): is active in, IDA (part of hippocampal formation) PMID:28746398; IMP (part of hippocampal formation) PMID:28746398

Identifier: GO:0098674
Parent terms: is a extrinsic component of dense core granule membrane; part of neuronal dense core vesicle membrane
